marginal zone B cell differentiation
Mus musculus, Gene Ontology annotations

The process in which a B cell in the spleen acquires the specialized features of a marginal zone B cell. Marginal zone B cells are localized in a distinct anatomical region of the spleen that represents the major antigen-filtering and scavenging area (by specialized macrophages resident there). It appears that they are preselected to express a BCR repertoire similar to B-1 B cells, biased toward bacterial cell wall constituents and senescent self-components (such as oxidized LDL).

Identifier: GO:0002315
Synonyms: marginal zone B lymphocyte differentiation; marginal zone B-cell differentiation; marginal zone B-lymphocyte differentiation
Parent terms: is a mature B cell differentiation involved in immune response
Aspect: biological process
Evidence codes: IMP mutant phenotype; NAS non-traceable author statement

Genes annotated directly (12):
- Adam10 (a disintegrin and metallopeptidase domain 10): involved in, IMP PMID:28068307
- Bcl3 (B cell leukemia/lymphoma 3): acts upstream of or within, IMP PMID:9009202
- Cdh17 (cadherin 17): involved in, IMP PMID:15688343
- Dll1 (delta like canonical Notch ligand 1): involved in, IMP PMID:15146182; IMP PMID:19217325
- Dock10 (dedicator of cytokinesis 10): involved in, IMP PMID:25729399
- Dock11 (dedicator of cytokinesis 11): involved in, IMP PMID:25729399
- Lfng (LFNG O-fucosylpeptide 3-beta-N-acetylglucosaminyltransferase): involved in, IMP PMID:19217325
- Mfng (MFNG O-fucosylpeptide 3-beta-N-acetylglucosaminyltransferase): involved in, IMP PMID:19217325
- Notch2 (notch 2): involved in, IMP PMID:19217325
- Ptk2b (PTK2 protein tyrosine kinase 2 beta): involved in, IMP PMID:10881171
- Taok3 (TAO kinase 3): involved in, IMP PMID:28068307
- Tnfaip3 (tumor necrosis factor, alpha-induced protein 3): involved in, NAS PMID:21088135
